Factor: HNRNPL (heterogeneous nuclear ribonucleoprotein L) (part 4 of 5)
Species: Homo sapiens
Database: GTRD 20.06
Method: at least one ChIP-seq meta-cluster of the factor in the promoter, -1000 to +100 bp from the transcription start site

Bound genes, continued:
MIGA1, MIGA2, MIMS1, MIMT1, MINCR, MINDY1, MINDY2, MINDY2-DT, MINDY3, MINK1, MINPP1, MIOS, MIOX, MIP, MIPEP, MIPOL1, MIR1-1HG, MIR1205, MIR1224, MIR1225, MIR1227, MIR1250, MIR126, MIR1289-1, MIR1302-3,
MIR130AHG, MIR141, MIR142HG, MIR145, MIR146B, MIR148A, MIR149, MIR152, MIR153-1, MIR1538, MIR17HG, MIR191, MIR1915, MIR1915HG, MIR193A, MIR193B, MIR193BHG, MIR194-2HG, MIR200B, MIR200C, MIR200CHG, MIR210, MIR210HG, MIR2113HG, MIR219A1,
MIR22HG, MIR23A, MIR25, MIR26B, MIR27A, MIR301B, MIR3124, MIR3128, MIR3131, MIR3142HG, MIR3143, MIR3150BHG, MIR3153, MIR3178, MIR3180-4, MIR3180-5, MIR3183, MIR3187, MIR3188, MIR3189, MIR3190, MIR3193, MIR3195, MIR3199-2, MIR320A,
MIR33A, MIR33B, MIR345, MIR34AHG, MIR3613, MIR3621, MIR3622B, MIR3659HG, MIR365A, MIR3661, MIR3665, MIR3677, MIR3678, MIR375, MIR378A, MIR3912, MIR3913-1, MIR3928, MIR3936HG, MIR3944, MIR425, MIR4258, MIR4269, MIR429, MIR4309,
MIR4310, MIR4322, MIR4425, MIR4429, MIR4434, MIR4448, MIR4449, MIR4453HG, MIR4470, MIR4479, MIR4492, MIR4512, MIR4515, MIR4519, MIR4521, MIR4522, MIR4525, MIR4530, MIR4531, MIR4638, MIR4641, MIR4656, MIR4659B, MIR4664, MIR4672,
MIR4673, MIR4674, MIR4688, MIR4690, MIR4706, MIR4727, MIR4729, MIR4733, MIR4734, MIR4736, MIR4740, MIR4746, MIR4754, MIR4757, MIR4795, MIR4999, MIR5087, MIR5091, MIR5093, MIR5188, MIR5189, MIR548AL, MIR548AW, MIR5583-2, MIR5588,
MIR5591, MIR5684, MIR5695, MIR5696, MIR5707, MIR574, MIR5787, MIR584, MIR6089, MIR6126, MIR616, MIR625, MIR638, MIR661, MIR6722, MIR6726, MIR6735, MIR6763, MIR6765, MIR6771, MIR6775, MIR6777, MIR6781, MIR6790, MIR6792,
MIR6797, MIR6809, MIR6811, MIR6813, MIR6815, MIR6819, MIR6823, MIR6853, MIR6860, MIR7-3, MIR7-3HG, MIR7111, MIR7153, MIR760, MIR762HG, MIR770, MIR8059, MIR8077, MIR9-1HG, MIR9-3HG, MIR933, MIRLET7I, MIRLET7IHG, MIS12, MIS18BP1,
MISFA, MISO1, MISP, MISP3, MITD1, MIX23, MIXL1, MKKS, MKLN1, MKLN1-AS, MKNK1, MKNK2, MKRN2, MKRN3, MKS1, MLEC, MLF2, MLH1, MLH3, MLLT10, MLLT6, MLST8, MLX, MLXIP, MLXIPL,
MMAB, MMACHC, MMADHC, MMADHC-DT, MME, MMEL1, MMEL1-AS1, MMP11, MMP15, MMP17, MMP23B, MMP24OS, MMS19, MMS22L, MMUT, MNAT1, MND1, MNMIP1, MNT, MNX1, MOB1A, MOB1B, MOB3A, MOB3C, MOB4,
MOCOS, MOCS1, MOCS2, MOCS2-DT, MOCS3, MOGAT1, MOGAT2, MOGAT3, MOGS, MON1A, MON1B, MON2, MORC2, MORC3, MORF4L1, MORF4L2, MORN1, MORN2, MORN4, MOSPD2, MOSPD3, MOV10, MOV10L1, MPC1, MPC2,
MPDU1, MPDU1-AS1, MPG, MPHOSPH10, MPHOSPH6, MPHOSPH8, MPHOSPH9, MPI, MPIG6B, MPLKIP, MPND, MPP1, MPP2, MPP3, MPPE1, MPPED2, MPST, MPV17, MPV17L, MPV17L2, MPZL1, MRAS, MRC2, MRE11, MREG,
MRFAP1, MRFAP1L1, MRFAP1L2, MRGBP, MRGPRF, MRGPRG-AS1, MRI1, MRM1, MRM2, MRM3, MRNIP, MRNIP-DT, MROCKI, MROH1, MROH6, MROH8, MRPL1, MRPL10, MRPL12, MRPL14, MRPL15, MRPL16, MRPL17, MRPL18, MRPL19,
MRPL2, MRPL20, MRPL20-AS1, MRPL21, MRPL23-AS1, MRPL24, MRPL27, MRPL28, MRPL3, MRPL33, MRPL34, MRPL36, MRPL37, MRPL38, MRPL39, MRPL4, MRPL40, MRPL42, MRPL43, MRPL44, MRPL45, MRPL46, MRPL48, MRPL49, MRPL50,
MRPL51, MRPL52, MRPL53, MRPL54, MRPL55, MRPL57, MRPL58, MRPL9, MRPS10, MRPS11, MRPS12, MRPS14, MRPS15, MRPS16, MRPS17, MRPS18A, MRPS18B, MRPS18C, MRPS2, MRPS21, MRPS22, MRPS23, MRPS24, MRPS27, MRPS28,
MRPS30, MRPS30-DT, MRPS31, MRPS31P5, MRPS33, MRPS34, MRPS35, MRPS5, MRPS6, MRPS7, MRPS9, MRRF, MRS2, MRTFB, MRTO4, MSANTD2, MSANTD2-AS1, MSANTD4, MSC, MSC-AS1, MSH2, MSH3, MSH5, MSH5-SAPCD1, MSH6,
MSI2, MSL1, MSL2, MSL3, MSLN, MSLNL, MSMO1, MSMP, MSRA, MSRB1, MSRB2, MSRB3, MST1, MST1R, MSX1, MT-CYB, MT-ND1, MT-RNR1, MT-RNR2, MT-TF, MT-TL1, MT-TP, MT-TV, MT1E, MT1G,
MT1M, MT1X, MT2A, MTA1, MTA1-DT, MTA2, MTA3, MTAP, MTARC1, MTARC2, MTCH1, MTCH2, MTCL1, MTCL2, MTCO3P12, MTCP1, MTCYBP18, MTDH, MTERF1, MTERF2, MTERF3, MTERF4, MTF1, MTF2, MTFMT,
MTFP1, MTFR1L, MTFR2, MTG1, MTG2, MTHFD1, MTHFD1L, MTHFD2, MTHFD2L, MTHFR, MTHFS, MTIF2, MTIF3, MTM1, MTMR10, MTMR12, MTMR14, MTMR2, MTMR4, MTMR9, MTMR9LP, MTNAP1, MTND5P11, MTND6P4, MTO1,
MTOR, MTPAP, MTPN, MTR, MTRES1, MTREX, MTRF1L, MTRFR, MTRR, MTSS1, MTSS2, MTUS1, MTUS1-DT, MTX1, MTX2, MUC1, MUC5B, MUL1, MUS81, MUSTN1, MUTYH, MVB12A, MVD, MVK, MVP,
MX1, MX2, MXD1, MXD3, MXD4, MXI1, MXRA7, MXRA8, MYADM, MYBBP1A, MYBL1, MYBL2, MYBPC2, MYBPHL, MYC, MYCBP2, MYCBP2-AS1, MYCBPAP, MYCL, MYD88, MYDGF, MYEOV, MYG1, MYH10, MYH14,
MYH7, MYH7B, MYH9, MYH9-DT, MYL12-AS1, MYL12A, MYL12B, MYL5, MYL6, MYL6B, MYL6B-AS1, MYL9, MYLIP, MYNN, MYO15A, MYO15B, MYO18A, MYO18B, MYO19, MYO1B, MYO1C, MYO1F, MYO5B, MYO5C, MYO6,
MYO7A, MYO7B, MYO9A, MYO9B, MYORG, MYPOP, MYRF, MYRF-AS1, MYSM1, MZF1, MZT1, MZT2A, MZT2B, N4BP1, N4BP2, N4BP2L1, N4BP3, NAA10, NAA15, NAA20, NAA25, NAA35, NAA38, NAA40, NAA50,
NAA50P2, NAA60, NAALAD2, NAALADL1, NAALADL2, NAB1, NAB2, NABP1, NACA, NACC2, NADK, NADK2, NADSYN1, NAE1, NAF1, NAGA, NAGK, NAGLU, NAGPA, NAGPA-AS1, NAGS, NAIF1, NALF1, NAMPT, NAMPT-AS1,
NANOS1, NANOS3, NANS, NAP1L1, NAP1L4, NAPA, NAPEPLD, NAPG, NAPRT, NARF, NARF-AS2, NARS1, NARS2, NASP, NAT10, NAT14, NAT16, NAT8, NAT9, NAV2, NAXD, NAXE, NBAS, NBEAL1, NBEAL2,
NBN, NBPF1, NBPF11, NBPF3, NBR1, NCAN, NCAPD2, NCAPD3, NCAPG, NCAPG2, NCAPH, NCAPH2, NCBP2, NCBP2AS2, NCBP3, NCDN, NCEH1, NCK1, NCK1-DT, NCKAP1, NCKAP5L, NCKIPSD, NCMAP, NCOA2, NCOA3,
NCOA4, NCOA5, NCOA7, NCOR1, NCOR2, NCR3LG1, NCSTN, NDC80, NDE1, NDEL1, NDFIP1, NDFIP2, NDFIP2-AS1, NDOR1, NDRG1, NDRG2, NDRG4, NDST1, NDST2, NDUFA10, NDUFA11, NDUFA12, NDUFA13, NDUFA2, NDUFA3,
NDUFA6-DT, NDUFA7, NDUFAB1, NDUFAF1, NDUFAF2, NDUFAF3, NDUFAF4, NDUFAF5, NDUFAF6, NDUFAF8, NDUFB1, NDUFB10, NDUFB11, NDUFB2, NDUFB3, NDUFB4, NDUFB6, NDUFB7, NDUFB8, NDUFB9, NDUFC1, NDUFC2, NDUFC2-KCTD14, NDUFS1, NDUFS2,
NDUFS3, NDUFS5, NDUFS7, NDUFS8, NDUFV1, NDUFV1-DT, NDUFV2, NDUFV2-AS1, NDUFV3, NEAT1, NECAB2, NECAB3, NECAP1, NECAP2, NECTIN1, NECTIN2, NECTIN4, NEDD4L, NEDD9, NEIL1, NEIL2, NEIL3, NEK10, NEK11, NEK3,
NEK4, NEK6, NEK7, NEK8, NEK9, NELFA, NELFCD, NELFE, NEMF, NEMP1, NEMP2, NEMP2-DT, NENF, NEO1, NEPRO-AS1, NET1, NETO2, NEU1, NEU4, NEURL1, NEURL1B, NEURL2, NEURL3, NEURL4, NEUROD2,
NF1, NF2, NFAT5, NFATC2, NFATC2IP, NFATC3, NFATC4, NFE2, NFE2L1, NFE2L1-DT, NFE2L2, NFE2L3, NFIA, NFIA-AS2, NFIB, NFIC, NFIL3, NFIX, NFKB1, NFKB2, NFKBIA, NFKBIB, NFKBID, NFKBIE, NFKBIL1,
NFKBIZ, NFRKB, NFS1, NFU1, NFX1, NFYA, NFYB, NFYC, NGEF, NGFR, NGLY1, NGRN, NHERF1, NHERF2, NHLRC1, NHLRC2, NHLRC3, NHLRC4, NHP2, NHSL1, NHSL3, NIBAN1, NIBAN2, NIBAN3, NICN1,
NID1, NIF3L1, NIFK, NIFK-AS1, NIN, NINJ1, NINJ2, NINJ2-AS1, NINL, NIP7, NIPA1, NIPA2, NIPAL1, NIPAL2, NIPAL3, NIPBL, NIPSNAP1, NIPSNAP2, NIPSNAP3A, NIT1, NIT2, NKAIN1, NKAIN3, NKAIN4, NKAPD1,
NKAPP1, NKD1, NKD2, NKIRAS1, NKIRAS2, NKPD1, NKRF, NKTR, NKX2-1, NKX2-5, NKX6-1, NKX6-3, NLE1, NLGN2, NLGN4Y, NLK, NLN, NLRC5, NLRP1, NLRP14, NLRX1, NMB, NMD3, NME1, NME1-NME2,
NME2, NME4, NME6, NMNAT1, NMRAL1, NMRK1, NMT1, NMU, NNT, NOA1, NOB1, NOC2L, NOC3L, NOC4L, NOCT, NOD1, NOD2, NODAL, NOL10, NOL11, NOL3, NOL4, NOL4L, NOL4L-AS1, NOL6,
NOL7, NOL8, NOL9, NOLC1, NOM1, NONO, NOP14, NOP16, NOP2, NOP35P1, NOP53, NOP56, NOP58, NOP9, NOPCHAP1, NOS1AP, NOS3, NOSIP, NOSTRIN, NOTCH1, NOTUM, NOX5, NOXA1, NOXO1, NPAS2,
NPAS3, NPAT, NPB, NPC1, NPC1L1, NPC2, NPDC1, NPFFR1, NPHP1, NPHP3, NPHP3-AS1, NPHP4, NPL, NPLOC4, NPM1, NPM2, NPM3, NPNT, NPPC, NPR1, NPR2, NPRL2, NPRL3, NPTN, NPTX1,
NPTXR, NPW, NQO1, NQO1-DT, NQO2, NQO2-AS1, NR0B1, NR0B2, NR1D1, NR1H2, NR1H3, NR2C1, NR2C2, NR2C2AP, NR2F1-AS1, NR2F2, NR2F6, NR3C1, NR3C2, NR4A1, NR4A2, NR4A3, NR5A1, NR5A2, NR6A1,
NRARP, NRAS, NRAV, NRBP1, NRDC, NRDE2, NREP, NRF1, NRG2, NRIP3, NRIP3-DT, NRL, NRN1L, NRP1, NRSN2, NRSN2-AS1, NRXN2, NSA2, NSD1, NSD2, NSD3, NSFL1C, NSL1, NSMAF, NSMCE1,
NSMCE1-DT, NSMCE2, NSMCE4A, NSMF, NSRP1, NSUN2, NSUN3, NSUN4, NSUN5, NSUN6, NT5C, NT5C3A, NT5C3B, NT5DC1, NT5DC2, NT5DC3, NT5DC4, NT5M, NTAN1, NTAQ1, NTHL1, NTMT1, NTN1, NTN4, NTRK1,
NUB1, NUBP1, NUBP2, NUBPL, NUCB1, NUCB2, NUCKS1, NUCLEOLIN, NUDC, NUDCD1, NUDCD2, NUDCD3, NUDT1, NUDT14, NUDT15, NUDT16, NUDT16-DT, NUDT16L1, NUDT17, NUDT18, NUDT19, NUDT2, NUDT21, NUDT22, NUDT3,
NUDT4, NUDT6, NUDT8, NUDT9, NUF2, NUFIP1, NUFIP2, NUMA1, NUP107, NUP133, NUP153, NUP155, NUP160, NUP188, NUP205, NUP210, NUP214, NUP35, NUP37, NUP42, NUP43, NUP50, NUP50-DT, NUP54, NUP58,
NUP62, NUP85, NUP88, NUP93-DT, NUP98, NUS1, NUSAP1, NUTF2, NUTM2A-AS1, NVL, NXF1, NXN, NXPE3, NXPH3, NXT1, NXT2, NYAP1, OARD1, OAS3, OAT, OAZ1, OAZ2, OAZ3, OBSCN, OBSCN-AS1,
OBSL1, OCEL1, OCIAD1, OCIAD2, OCLN, OCSTAMP, ODAD1, ODAD4, ODAM, ODC1, ODF2, ODR4, OFD1, OGA, OGDH, OGDHL, OGFOD1, OGFOD2, OGFOD3, OGFR, OGFR-AS1, OGG1, OGT, OIP5, OIP5-AS1,
OLA1, OLFM1, OLFM2, OLFML2A, OLMALINC, OMA1, OPA1, OPLAH, OPN3, OPRL1, OPRM1, OPTN, OR51A10P, OR7E14P, ORAI1, ORAI2, ORAI3, ORC1, ORC2, ORC3, ORC4, ORC5, ORC6, ORMDL1, ORMDL3,
OSBP2, OSBPL10, OSBPL11, OSBPL1A, OSBPL3, OSBPL5, OSBPL6, OSBPL7, OSBPL8, OSBPL9, OSCAR, OSER1, OSER1-DT, OSGEP, OSGEPL1, OSGEPL1-AS1, OSGIN1, OSGIN2, OSM, OSMR, OSR1, OSR2, OSTF1, OSTM1, OTOF,
OTOP2, OTUB1, OTUD1, OTUD3, OTUD4, OTUD5, OTUD6B, OTUD6B-AS1, OTUD7B, OTULIN, OTULIN-DT, OTX1, OVCA2, OXA1L, OXA1L-DT, OXLD1, OXR1, OXSM, OXSR1, OXT, OXTR, P2RX1, P2RX4, P2RX6, P2RY11,
P2RY2, P2RY6, P2RY8, P3H2, P3H2-AS1, P3H3, P3H4, P4HA1, P4HA2, P4HB, PA2G4, PAAF1, PABIR2, PABPC1, PABPC1L, PABPC4, PABPN1, PACC1, PACRG, PACRGL, PACS1, PACS2, PACSIN1, PACSIN2, PACSIN3,
PAFAH1B1, PAFAH1B2, PAFAH2, PAH, PAICS, PAIP1, PAIP2, PAK1, PAK1IP1, PAK4, PAK6-AS1, PALB2, PALLD, PALM3, PALS1, PAM, PAM16, PAN2, PAN3, PANK1-AS1, PANK2, PANK3, PANK4, PANO1, PANX1,
PAOX, PAPLN, PAPOLA, PAPSS1, PAQR3, PAQR4, PAQR6, PAQR7, PARAIL, PARD3, PARD3B, PARD6A, PARD6B, PARG, PARGP1, PARK7, PARL, PARN, PARP1, PARP10, PARP11, PARP12, PARP14, PARP16, PARP2,
PARP3, PARP9, PARPBP, PARS2, PARVA, PASK, PATJ, PATL2, PATZ1, PAWR, PAX5, PAXBP1, PAXBP1-AS1, PAXIP1, PAXIP1-DT, PBK, PBRM1, PBX3, PC, PCAT7, PCBD1, PCBD2, PCBP1, PCBP1-AS1, PCBP2,
PCBP4, PCCA, PCCB, PCDH1, PCDH9, PCED1A, PCGF1, PCGF2, PCGF3, PCGF3-AS1, PCGF3-AS2, PCGF5, PCID2, PCIF1, PCK1, PCK2, PCLAF, PCLO, PCM1, PCMT1, PCMTD1, PCMTD2, PCNA, PCNP, PCNT,
PCNX3, PCNX4, PCNX4-DT, PCOLCE, PCOLCE-AS1, PCOLCE2, PCSK1N, PCSK4, PCSK6, PCSK7, PCTP, PCYOX1, PCYOX1L, PCYT1A, PCYT2, PDAP1, PDCD1, PDCD10, PDCD2, PDCD2L, PDCD4, PDCD5, PDCD6, PDCD6IP, PDCD6IPP2,
PDCL3, PDE11A, PDE2A, PDE2A-AS1, PDE3B, PDE4A, PDE4C, PDE4D, PDE4D-AS1, PDE6B, PDE6D, PDE7A, PDE8A, PDE9A, PDF, PDGFA, PDGFA-DT, PDGFB, PDGFC, PDGFRB, PDHA1, PDHB, PDHX, PDIA2, PDIA3,
PDIA4, PDIA5, PDIA6, PDIK1L, PDK1, PDK2, PDK4, PDLIM1, PDLIM2, PDLIM3, PDLIM5, PDLIM7, PDP2, PDPR, PDPR2P, PDRG1, PDS5A, PDS5B, PDSS1, PDSS2, PDXDC1, PDXDC2P, PDXDC2P-NPIPB14P, PDXK, PDXP,
PDXP-DT, PDYN-AS1, PDZD7, PDZD8, PDZD9, PEAR1, PECAM1, PECR, PEDS1, PEDS1-UBE2V1, PEG10, PEG3, PELATON, PELI1, PELO, PELO-AS1, PELP1, PELP1-DT, PEMT, PEPD, PER1, PER2, PER3, PERM1, PET100,
PET117, PEX10, PEX11A, PEX11G, PEX12, PEX13, PEX14, PEX16, PEX2, PEX26, PEX3, PEX6, PFAS, PFDN2, PFDN4, PFDN5, PFKFB2, PFKFB3, PFKFB3-AS1, PFKFB4, PFKL, PFKM, PFKP, PFN1, PFN2,
PFN4, PGAM5, PGAP2, PGAP3, PGAP4, PGBD1, PGBD2, PGBD4, PGC, PGCKA1, PGD, PGF, PGGHG, PGGT1B, PGK1, PGLS-DT, PGLYRP2, PGM1, PGM2, PGM2L1, PGM3, PGP, PGPEP1, PGR, PGRMC2,
PGS1, PHACTR2, PHACTR4, PHAF1, PHAX, PHB1, PHB2, PHC2, PHF1, PHF10, PHF11, PHF12, PHF13, PHF19, PHF2, PHF20, PHF20L1, PHF21A, PHF23, PHF3, PHF5A, PHF6, PHF7, PHF8, PHIP,
PHKA2, PHKG2, PHLDA1, PHLDA1-AS1, PHLDB1, PHLDB2, PHLDB3, PHLPP1, PHLPP2, PHOSPHO2, PHPT1, PHTF1, PHTF2, PHYH, PHYHD1, PHYHIP, PHYKPL, PI16, PI4K2A, PI4KA, PI4KB, PIAS1, PIAS2, PIAS3, PIAS4,
PIBF1, PICALM, PICART1, PICK1, PIDD1, PIERCE1, PIERCE2, PIEZO1, PIEZO2, PIGB, PIGBOS1, PIGC, PIGG, PIGH, PIGK, PIGL, PIGN, PIGO, PIGO-AS1, PIGP, PIGQ, PIGS, PIGT, PIGU, PIGV,
PIGW, PIGZ, PIH1D1, PIH1D2, PIK3AP1, PIK3C2A, PIK3C2B, PIK3CD, PIK3CD-AS2, PIK3R1, PIK3R2, PIK3R3, PIKFYVE, PIM1, PIM2, PIM3, PIMREG, PIN4, PINX1, PIP4K2B, PIP4K2C, PIP4P2, PIP5K1B, PIP5K1C, PIP5KL1,
PIPOX, PIR, PISD, PITHD1, PITPNA-AS1, PITPNB, PITPNC1, PITPNM1, PITPNM2, PITRM1, PITX1, PITX1-AS1, PITX3, PIWIL2, PIWIL4, PJA2, PJVK, PKD1, PKD1-AS1, PKD1L2, PKD1P6, PKD2L2, PKDCC, PKHD1L1, PKIB,
PKIG, PKLR, PKM, PKMYT1, PKN1, PKN2, PKN3, PKNOX1, PKNOX2, PKNOX2-DT, PKP2, PKP3, PKP4, PKP4-AS1, PLA2G12A, PLA2G15, PLA2G2E, PLA2G4D, PLA2G4E-AS1, PLA2G4F, PLA2G6, PLAA, PLAAT2, PLAAT3, PLAG1,
PLAGL1, PLAGL2, PLAUR, PLBD1-AS1, PLCB2, PLCB4, PLCD1, PLCD3, PLCG1, PLCG1-AS1, PLCH1, PLCH2, PLCXD1, PLCXD2, PLCXD3, PLD1, PLD2, PLD3, PLD6, PLEC, PLEK2, PLEKHA2, PLEKHA3, PLEKHA4, PLEKHA7,
PLEKHA8, PLEKHA8P1, PLEKHB1, PLEKHB2, PLEKHD1, PLEKHF1, PLEKHF2, PLEKHG2, PLEKHG3, PLEKHG4, PLEKHG5, PLEKHG6, PLEKHH1, PLEKHH3, PLEKHJ1, PLEKHM1, PLEKHM1P1, PLEKHM3, PLEKHN1, PLEKHO2, PLGRKT, PLIN2, PLIN3, PLIN4, PLIN5,
PLK1, PLK2, PLK3, PLK5, PLLP, PLOD1, PLOD2, PLOD3, PLPBP, PLPP1, PLPP2, PLPP3, PLPP4, PLPP5, PLPP6, PLPP7, PLPPR1, PLPPR2, PLPPR3, PLS3, PLSCR1, PLSCR3, PLSCR4, PLTP, PLXDC1,
PLXNA2, PLXNA3, PLXNB1, PLXNB2, PLXNB3, PLXNC1, PLXND1, PMAIP1, PMEL, PMF1, PMF1-BGLAP, PML, PMM1, PMP22, PMPCA, PMS1, PMS2, PMS2CL, PMS2P3, PMS2P4, PNCK, PNKD, PNKP, PNLDC1, PNMT,
PNN, PNO1, PNP, PNPLA2, PNPLA3, PNPLA4, PNPLA5, PNPLA6, PNPLA7, PNPLA8, PNPO, PNPT1, PNRC1, PNRC1-DT, PNRC2, POC5, PODNL1, POFUT1, POFUT2, POFUT3, POFUT4, POGK, POGLUT1, POGLUT3, POLA1,
POLD1, POLD2, POLD3, POLD4, POLDIP2, POLDIP3, POLE, POLE2, POLE3, POLE4, POLG, POLG-DT, POLG2, POLH, POLI, POLK, POLL, POLM, POLN, POLQ, POLR1A, POLR1B, POLR1C, POLR1F, POLR1G,
POLR1H, POLR1HASP, POLR2B, POLR2C, POLR2D, POLR2F, POLR2H, POLR2I, POLR2J4, POLR2K, POLR2M, POLR3A, POLR3B, POLR3C, POLR3D, POLR3E, POLR3F, POLR3G, POLR3GL, POLR3H, POLR3K, POLRMT, POM121, POM121C, POM121L2,
POMGNT1, POMGNT2, POMK, POMP, POMT1, POMT2, PON2, POP4, POP5, POP7, POR, POT1, POU2AF1, POU2AF3, POU2F1, POU2F2, POU2F3, POU3F1, PPA1, PPA2, PPAN, PPAN-P2RY11, PPARA, PPARD, PPARG,
PPARGC1A, PPARGC1B, PPAT, PPCDC, PPCS, PPDPF, PPEF1, PPFIA1, PPFIA3, PPFIA4, PPFIBP1, PPFIBP2, PPHLN1, PPIA, PPIB, PPIC, PPID, PPIEL, PPIF, PPIG, PPIH, PPIL2, PPIL3, PPIL4, PPIL6,
PPIP5K2, PPL, PPM1A, PPM1B, PPM1F, PPM1G, PPM1H, PPM1J, PPM1M, PPM1N, PPME1, PPOX, PPP1CA, PPP1CB, PPP1CC, PPP1R10, PPP1R11, PPP1R12A, PPP1R12B, PPP1R12C, PPP1R13B, PPP1R13B-DT, PPP1R13L, PPP1R14A, PPP1R14B,
PPP1R14B-AS1, PPP1R14D, PPP1R15A, PPP1R16A, PPP1R16B, PPP1R18, PPP1R1B, PPP1R2, PPP1R21, PPP1R26, PPP1R27, PPP1R35, PPP1R35-AS1, PPP1R37, PPP1R3B, PPP1R3C, PPP1R3D, PPP1R3E, PPP1R42, PPP1R7, PPP1R8, PPP1R9A, PPP1R9B, PPP2CA, PPP2CB,
PPP2R1A, PPP2R1B, PPP2R2A, PPP2R3B, PPP2R3C, PPP2R5A, PPP2R5B, PPP2R5C, PPP2R5D, PPP2R5E, PPP3CA, PPP3CA-DT, PPP3CB-AS1, PPP3CC, PPP3R1, PPP4C, PPP4R1, PPP4R3A, PPP5C, PPP5D1P, PPP6R1, PPP6R2, PPRC1, PPT1, PPT2,
PPT2-EGFL8, PPWD1, PQBP1, PRADC1, PRAG1, PRAME, PRAME-AS, PRAP1, PRC1, PRCC, PRCD, PRCP, PRDM10, PRDM10-DT, PRDM11, PRDM15, PRDM16, PRDM4, PRDM6-AS1, PRDM9, PRDX1, PRDX2, PRDX4, PRDX5, PRDX6,
PREB, PRECSIT, PRELID1, PRELID1P7, PRELID2, PRELID3A, PRELID3B, PREPL, PREX1, PRICKLE3, PRIM1, PRIMA1, PRIMPOL, PRKAA1, PRKAA2, PRKAB1, PRKAB1-AS1, PRKAB2, PRKACA, PRKACB, PRKAG1, PRKAG2, PRKAG3, PRKAR1A, PRKAR1B,
PRKAR1B-AS1, PRKAR2A, PRKAR2A-AS1, PRKAR2B, PRKCA, PRKCB, PRKCD, PRKCE, PRKCG, PRKCH, PRKCI, PRKCQ, PRKCQ-AS1, PRKCSH, PRKCZ, PRKCZ-AS1, PRKCZ-DT, PRKD1, PRKD3, PRKD3-DT, PRKDC, PRKG1-AS1, PRKN, PRKRA, PRKRIP1,
PRKX, PRM1, PRM3, PRMT1, PRMT2, PRMT2IP, PRMT3, PRMT5, PRMT5-DT, PRMT6, PRMT7, PRMT9, PRNP, PROC, PROCA1, PROCR, PRODHLP, PROKR1, PROM1, PRORP, PRORSD1P, PROSER1, PROSER3, PROX1, PROX1-AS1,
PROZ, PRP4K, PRPF18, PRPF19, PRPF3, PRPF38A, PRPF38B, PRPF39, PRPF39-DT, PRPF4, PRPF40A, PRPF40B, PRPF6, PRPF8, PRPH, PRPS1, PRPS2, PRPSAP1, PRPSAP2, PRR11, PRR12, PRR14, PRR14L, PRR15L, PRR18,
PRR19, PRR22, PRR3, PRR36, PRR4, PRR5, PRR5-ARHGAP8, PRR5L, PRR7, PRRC1, PRRC2A, PRRC2B, PRRG2, PRRT1, PRRT1B, PRRT2, PRRT3-AS1, PRRT4, PRSS12, PRSS21, PRSS27, PRSS30P, PRSS33, PRSS36, PRSS56,
PRTG, PRTN3, PRXL2A, PRXL2B, PRXL2C, PSAPL1, PSAT1, PSCA, PSD, PSD4, PSEN1, PSEN2, PSENEN, PSIP1, PSMA1, PSMA2, PSMA3-AS1, PSMA4, PSMA5, PSMA6, PSMA7, PSMB10, PSMB3, PSMB4, PSMB5,
PSMB7, PSMB8, PSMB9, PSMC1, PSMC2, PSMC3, PSMC3IP, PSMC4, PSMC5, PSMD11, PSMD12, PSMD13, PSMD14, PSMD14-DT, PSMD2, PSMD3, PSMD4, PSMD5, PSMD6, PSMD7, PSMD7-DT, PSMD8, PSMD9, PSME1, PSME2,
PSME3, PSME3IP1, PSME4, PSMF1, PSMG1, PSMG2, PSMG3, PSMG3-AS1, PSMG4, PSPH, PSRC1, PSTK, PSTPIP1, PSTPIP2, PTAFR, PTBP1, PTBP3, PTCD1, PTCD2, PTCD3, PTCH1, PTCH2, PTDSS1, PTDSS2, PTEN,
PTGDS, PTGER1, PTGER3, PTGES2, PTGES2-DT, PTGES3, PTGES3L, PTGES3L-AARSD1, PTGFRN, PTGR1, PTGR2, PTGR3, PTH1R, PTHLH, PTK2, PTK2B, PTK6, PTK7, PTMA, PTOV1, PTOV1-AS1, PTP4A1, PTP4A2, PTP4A3, PTPA,
PTPDC1, PTPMT1, PTPN1, PTPN11, PTPN18, PTPN2, PTPN21, PTPN23, PTPN23-DT, PTPN3, PTPN4, PTPN6, PTPN7, PTPN9, PTPRA, PTPRCAP, PTPRE, PTPRF, PTPRG, PTPRH, PTPRJ, PTPRK, PTPRN, PTPRS, PTRH1,
PTRH2, PTTG1, PTTG1IP, PUDP, PUDPP3, PUF60, PUM1, PUM2, PURA, PURB, PURPL, PUS1, PUS10, PUS7, PUSL1, PVALEF, PVR, PVRIG, PVT1, PWP1, PWWP2B, PWWP3A, PXDC1, PXDN, PXK,
PXMP2, PXN, PXN-AS1, PXT1, PXYLP1, PYCARD, PYCR1, PYCR2, PYGL, PYGO2, PYM1, PYROXD1, PYROXD2, PYURF, PYY, QARS1, QDPR, QKI, QNG1, QPCT, QPCTL, QPRT, QRFP, QRICH2, QRSL1,
QSER1, QSOX1, QTGAL, QTRT1, R3HCC1, R3HCC1L, R3HDM1, R3HDM2, R3HDM2-DT, R3HDM4, R3HDML, R3HDML-AS1, RAB10, RAB11A, RAB11B, RAB11B-AS1, RAB11FIP1, RAB11FIP2, RAB11FIP3, RAB11FIP4, RAB11FIP5, RAB14, RAB15, RAB17, RAB17-DT,
RAB18, RAB19, RAB1B, RAB21, RAB22A, RAB23, RAB24, RAB26, RAB27A, RAB27B, RAB2A, RAB2B, RAB30, RAB30-DT, RAB32, RAB33B, RAB33B-AS1, RAB34, RAB35, RAB36, RAB37, RAB39A, RAB3A, RAB3C, RAB3D,
RAB3GAP2, RAB3IL1, RAB40B, RAB40C, RAB42, RAB4A, RAB4A-AS1, RAB5A, RAB5B, RAB5IF, RAB6A, RAB7A, RAB7B, RAB8B, RABEP1, RABEP2, RABEPK, RABGAP1, RABGAP1L, RABGAP1L-DT, RABGEF1, RABGGTA, RABGGTB, RABIF, RABL2B,
RABL6, RAC3, RACGAP1, RACK1, RAD1, RAD17, RAD18, RAD21, RAD21-AS1, RAD21L1, RAD23A, RAD23B, RAD50, RAD51, RAD51-AS1, RAD51C, RAD51D, RAD52, RAD54B, RAD54L, RAD9A, RAD9B, RADIL, RAE1, RAET1E-AS1,
RAET1K, RAG1, RAI1, RAI14, RALB, RALBP1, RALGAPA1, RALGAPA2, RALGDS, RALGPS1, RALGPS2, RALY, RAMAC, RAMP1, RAMP2, RAMP2-AS1, RAN, RANBP1, RANBP10, RANBP2, RANBP3, RANBP3-DT, RANBP6, RANBP9, RANGAP1,
RAP1B, RAP1GAP, RAP1GDS1, RAP2A, RAP2B, RAPGEF1, RAPGEF3, RAPGEF5, RAPGEFL1, RAPH1, RAPSN, RARA, RARA-AS1, RARG, RARRES2, RARS1, RARS2, RASA1, RASA2, RASAL2, RASAL2-AS1, RASAL3, RASD1, RASD2, RASGEF1A,
RASGEF1C, RASGRP1, RASGRP2, RASIP1, RASL10B, RASL11A, RASSF1, RASSF3, RASSF3-AS1, RASSF4, RASSF5, RASSF6, RASSF7, RASSF8, RASSF8-AS1, RAVER1, RAVER2, RB1, RB1-DT, RB1CC1, RBAK, RBAK-RBAKDN, RBBP4, RBBP5, RBBP6,
RBBP8, RBBP8NL, RBBP9, RBCK1, RBFA, RBIS, RBKS, RBL1, RBL2, RBM10, RBM12, RBM12B, RBM12B-DT, RBM14, RBM14-RBM4, RBM15, RBM15-AS1, RBM15B, RBM17, RBM18, RBM19, RBM20, RBM22, RBM23, RBM25,
RBM26, RBM26-AS1, RBM27, RBM27-POU4F3, RBM28, RBM3, RBM33, RBM33-DT, RBM34, RBM38, RBM39, RBM4, RBM43, RBM45, RBM47, RBM4B, RBM5, RBM6, RBM7, RBM8A, RBMS1, RBMX, RBMXL1, RBP4, RBP7,
RBPJ, RBPJL, RBPMS, RBSN, RC3H1, RC3H1-DT, RC3H2, RCAN1, RCAN2, RCAN2-DT, RCAN3, RCBTB1, RCBTB2, RCC1, RCC2, RCCD1, RCE1, RCHY1, RCL1, RCN1, RCN3, RCOR1, RCOR2, RCOR3, RCSD1,
RDH10, RDH10-AS1, RDH13, RDH14, RDH5, RDX, RECQL, RECQL4, RECQL5, REEP2, REEP3, REEP4, REEP5, REEP6, REL, REL-DT, RELA, RELCH, RELL1, RELN, RELT, RENBP, REPIN1, REPS1, RER1,
RERE, RESF1, RESP18, RETREG2, RETREG3, RETSAT, REV1, REV3L, REX1BD, REXO1, REXO4, REXO5, RFC1, RFC2, RFC3, RFC4, RFC5, RFESD, RFFL, RFK, RFNG, RFPL2, RFT1, RFWD3, RFX1,
RFX2, RFX3, RFX4, RFX5, RFX7, RFXANK, RGCC, RGL1, RGL2, RGL3, RGMB, RGMB-AS1, RGN, RGP1, RGR, RGS10, RGS12, RGS14, RGS19, RGS2, RGS20, RGS3, RGS5, RGS9BP, RHBDD1,
RHBDD2, RHBDD3, RHBDF1, RHBDF2, RHBDL1, RHBDL2, RHBG, RHCE, RHCG, RHEB, RHEBL1, RHNO1, RHOA, RHOBTB1, RHOBTB2, RHOBTB3, RHOC, RHOF, RHOG, RHOQ, RHOT1, RHOT2, RHPN1, RHPN1-AS1, RHPN2,
RIBC2, RIC1, RIC8A, RIC8B, RICTOR, RIF1, RILP, RIMOC1, RIMS3, RIN1, RIN2, RING1, RINL, RINT1, RIOK1, RIOK3, RIOX1, RIOX2, RIPK1, RIPK2, RIPK4, RIPOR1, RIT1, RITA1, RLF,
RLIG1, RMC1, RMDN1, RMDN3, RMI1, RMI2, RMND1, RMND5A, RMND5B, RMP24, RMP64, RMRP, RN7SK, RN7SKP114, RN7SKP175, RN7SKP179, RN7SKP276, RN7SL1, RN7SL105P, RN7SL160P, RN7SL2, RN7SL30P, RN7SL471P, RN7SL513P, RN7SL521P,
RN7SL525P, RN7SL600P, RN7SL636P, RN7SL653P, RN7SL657P, RN7SL704P, RN7SL736P, RN7SL832P, RN7SL838P, RN7SL850P, RNA5S12, RNA5SP122, RNA5SP146, RNA5SP155, RNA5SP18, RNA5SP19, RNA5SP21, RNA5SP237, RNA5SP283, RNA5SP463, RNA5SP84, RNA5SP85, RNASE11, RNASE4, RNASEH2A,
RNASEH2B, RNASEH2C, RNASEK, RNASEK-C17orf49, RNASET2, RND3, RNF103, RNF103-CHMP3, RNF11, RNF111, RNF113A, RNF114, RNF115, RNF121, RNF123, RNF126, RNF13, RNF130, RNF138, RNF139, RNF139-DT, RNF14, RNF141, RNF144A, RNF144B,
RNF145, RNF146, RNF149, RNF157-AS1, RNF166, RNF167, RNF168, RNF169, RNF170, RNF181, RNF182, RNF185, RNF186, RNF187, RNF19A, RNF19B, RNF2, RNF20, RNF207, RNF208, RNF212, RNF213, RNF215, RNF216P1, RNF217,
RNF220, RNF224, RNF225, RNF227, RNF24, RNF25, RNF26, RNF31, RNF32, RNF32-DT, RNF38, RNF39, RNF4, RNF40, RNF43, RNF44, RNF6, RNF7, RNFT1, RNFT1-DT, RNGTT, RNH1, RNMT, RNPEP, RNPEPL1,
RNPS1, RNU1-103P, RNU1-123P, RNU1-47P, RNU1-6P, RNU11, RNU12, RNU2-15P, RNU2-17P, RNU2-2, RNU2-37P, RNU2-63P, RNU4-1, RNU4-2, RNU4-59P, RNU4ATAC, RNU5A-1, RNU5A-8P, RNU5B-1, RNU5D-1, RNU5E-1, RNU5E-6P, RNU5F-1, RNU6-1, RNU6-1276P,
RNU6-2, RNU6-323P, RNU6-41P, RNU6-430P, RNU6-563P, RNU6-584P, RNU6-650P, RNU6-7, RNU6-728P, RNU6-8, RNU6-9, RNU6-92P, RNU7-1, RNU7-103P, RNU7-160P, RNU7-27P, RNVU1-14, RNVU1-15, RNVU1-19, RNVU1-26, RNVU1-27, RNVU1-28, RNVU1-31, RNVU1-4, RNVU1-6,
RO60, ROBO3, ROBO4, ROCK1, ROCK2, ROGDI, ROM1, ROMO1, ROPN1L, ROR1, ROR2, RORA, RORA-AS1, RORC, RP9P, RPA1, RPA2, RPA3, RPAIN, RPAP1, RPAP2, RPAP3, RPE, RPF2, RPGR,
RPGRIP1, RPGRIP1L, RPH3AL, RPH3AL-AS1, RPIA, RPL10, RPL10A, RPL11, RPL12, RPL13, RPL13A, RPL13P5, RPL14, RPL15, RPL17, RPL17-C18orf32, RPL18, RPL18A, RPL18AP2, RPL19, RPL21, RPL21P122, RPL21P43, RPL21P60, RPL22,
RPL22L1, RPL23, RPL23A, RPL23AP5, RPL23AP79, RPL23AP82, RPL24, RPL26, RPL26L1, RPL26L1-AS1, RPL27, RPL27A, RPL28, RPL29, RPL3, RPL30, RPL31, RPL31P24, RPL32, RPL34, RPL34-DT, RPL35, RPL35A, RPL36, RPL36A,
RPL36A-HNRNPH2, RPL36AL, RPL37, RPL37A, RPL37A-DT, RPL3L, RPL4, RPL41, RPL5, RPL6, RPL7, RPL7A, RPL7AP15, RPL7L1, RPL8, RPL9, RPLP0, RPLP1, RPLP2, RPN1, RPN2, RPP14, RPP21, RPP25L, RPP30,
RPP38, RPP38-DT, RPP40, RPPH1, RPRD1A, RPRD1B, RPRD2, RPS10, RPS11, RPS12, RPS13, RPS14, RPS15, RPS15A, RPS15P9, RPS16, RPS17, RPS18, RPS19, RPS2, RPS20, RPS21, RPS23, RPS24, RPS25,
RPS26, RPS27, RPS27A, RPS27L, RPS28, RPS29, RPS2P37, RPS3, RPS3A, RPS3P2, RPS4X, RPS4XP16, RPS5, RPS6, RPS6KA1, RPS6KA2, RPS6KA3, RPS6KA4, RPS6KA5, RPS6KB1, RPS7, RPS8, RPS8P4, RPS9, RPSA,
RPSAP17, RPSAP31, RPTOR, RPUSD1, RPUSD3, RPUSD4, RRAD, RRAGA, RRAGC-DT, RRAGD, RRAS, RRAS2, RRBP1, RREB1, RRM1, RRM2, RRM2B, RRN3, RRP1, RRP15, RRP1B, RRP36, RRP7A, RRP7BP, RRP8,
RRP9, RRS1-DT, RSAD1, RSAD2, RSBN1, RSBN1L, RSF1, RSL24D1, RSPH1, RSPH14, RSPH3, RSPO1, RSPRY1, RSRC1, RSRC2, RSRP1, RTCA, RTCB, RTEL1, RTEL1-TNFRSF6B, RTF2, RTKN, RTL10, RTL8A, RTN2,
RTN4, RTN4IP1, RTN4R, RTN4RL2, RTP4, RTRAF, RTTN, RUBCN, RUFY1, RUFY2, RUFY3, RUMY1, RUNDC1, RUNDC3A, RUNDC3B, RUNX3, RUSC1, RUSC1-AS1, RUSC2, RUSF1, RUSF1-DT, RUVBL1, RUVBL2, RWDD1, RWDD3,
RWDD3-DT, RWDD4, RXFP4, RXRA, RXRB, RYK, S100A1, S100A10, S100A11, S100A13, S100A16, S100A2, S100A3, S100A4, S100A6, S100B, S100PBP, S1PR2, S1PR4, S1PR5, SAAL1, SAC3D1, SACK1A, SACK1C, SACK1D,
SACK1E, SACK1G, SACK1H, SACM1L, SAE1, SAFB, SAFB2, SALL1, SAMD10, SAMD11, SAMD12, SAMD15, SAMD3, SAMD4A, SAMD4B, SAMD8, SAMHD1, SAMM50, SAMMSON, SANBR, SAP130, SAP25, SAP30BP, SAP30L, SAPCD2,
SAR1A, SAR1B, SARAF, SARDH, SARM1, SARS2, SART1, SART3, SASS6, SAT1, SAT1-DT, SAT2, SATB1, SATB2, SAV1, SAXO1, SAXO2, SAXO5, SAYSD1, SBDS, SBDSP1, SBF1, SBF2, SBK2, SBNO1,
SBNO2, SC5D, SCAANT1, SCAF1, SCAF11, SCAF4, SCAF8, SCAI, SCAMP1, SCAMP1-AS1, SCAMP2, SCAMP3, SCAMP4, SCAMP5, SCAND1, SCAND3, SCAND3-AS1, SCAP, SCARB1, SCARF1, SCARNA16, SCARNA17, SCARNA2, SCCPDH, SCD,
SCFD1, SCG5, SCGB3A1, SCIRT, SCLT1, SCLY, SCMH1, SCMH1-DT, SCN1B, SCN4B, SCN5A, SCN9A, SCNN1A, SCNN1D, SCNN1G, SCO1, SCO2, SCP2, SCPEP1, SCRIB, SCRN2, SCRN3, SCRT1, SCTR-AS1, SCUBE1,
SCUBE1-AS2, SCX, SCYL1, SCYL2, SCYL3, SDAD1, SDAD1P1, SDC1, SDC2, SDC4, SDCBP, SDCBP2, SDCBP2-AS1, SDCCAG8, SDE2, SDF2, SDF2L1, SDF4, SDHA, SDHAF1, SDHAF2, SDHAF3, SDHAP1, SDHAP3, SDHB,
SDHC, SDHD, SDK1, SDR39U1, SDR42E2, SEBOX, SEC11A, SEC11C, SEC13, SEC14L1, SEC14L2, SEC14L4, SEC14L5, SEC16A, SEC1P, SEC22A, SEC22B, SEC22C, SEC23A, SEC23A-AS1, SEC23B, SEC24A, SEC24B, SEC24B-AS1, SEC24C,
SEC31A, SEC61A1, SEC61A2, SEC61B, SEC62, SEC63, SECISBP2, SECISBP2L, SECTM1, SEH1L, SEL1L, SEL1L3, SELENBP1, SELENOF, SELENOH, SELENOI, SELENOK, SELENOM, SELENOO, SELENOOLP, SELENOP, SELENOS, SELENOT, SELENOW, SELPLG,
SEMA3B, SEMA3C, SEMA3D, SEMA3F, SEMA3F-AS1, SEMA3G, SEMA4A, SEMA4B, SEMA4C, SEMA4D, SEMA4F, SEMA4G, SEMA6A, SEMA6A-AS2, SEMA6B, SEMA6C, SEMA7A, SENP1, SENP2, SENP5, SENP6, SENP7, SENP8, SEPHS1, SEPTIN1
